Relations of Homo sapiens MAFF in curated interaction databases, through Pathway Commons

MAFF interacts with APEX1 (BioGRID) [PMID 28986522]; ARPC1B (BioGRID) [PMID 36380368]; ATF3 (IntAct/BioGRID) [PMID 23661758]; BACH1 (IntAct/BioGRID) [PMID 23661758, 26186194, 26496610, 28514442, 33961781]; BACH2 (IntAct/BioGRID) [PMID 23661758, 26186194, 28514442, 33961781]; BATF2 (IntAct/BioGRID) [PMID 23661758]; BATF3 (IntAct/BioGRID) [PMID 23661758]; BRD4 (BioGRID) [PMID 32416067]; CALCOCO1 (IntAct/BioGRID) [PMID 26186194, 28514442, 33961781]; CCDC6 (IntAct/BioGRID) [PMID 26186194, 28514442, 33961781]; DDIT3 (IntAct/BioGRID) [PMID 23661758]; DDX39A (BioGRID) [PMID 32393512]; DEUP1 (IntAct/BioGRID) [PMID 26186194, 28514442, 33961781]; FOS (IntAct/BioGRID) [PMID 23661758]; GAPDHS (IntAct/BioGRID) [PMID 26186194, 28514442, 33961781]; GIT1 (IntAct/BioGRID) [PMID 26186194, 28514442, 33961781]; GIT2 (IntAct/BioGRID) [PMID 26186194, 28514442, 33961781]; GTF2A1L (IntAct/BioGRID) [PMID 20211142]; H4C1 (BioGRID) [PMID 30804502]; H4C11 (BioGRID) [PMID 30804502]; H4C12 (BioGRID) [PMID 30804502]; H4C13 (BioGRID) [PMID 30804502]; H4C14 (BioGRID) [PMID 30804502]; H4C15 (BioGRID) [PMID 30804502]; H4C16 (BioGRID) [PMID 30804502].
MAFF interacts with H4C2 (BioGRID) [PMID 30804502]; H4C3 (BioGRID) [PMID 30804502]; H4C4 (BioGRID) [PMID 30804502]; H4C5 (BioGRID) [PMID 30804502]; H4C6 (BioGRID) [PMID 30804502]; H4C8 (BioGRID) [PMID 30804502]; H4C9 (BioGRID) [PMID 30804502]; HDAC5 (IntAct/BioGRID) [PMID 20211142]; HOXD12 (BioGRID/HPRD) [PMID 11036080]; IFNA4 (IntAct) [PMID 33179750]; IL22 (IntAct) [PMID 33179750]; JUN (IntAct) [PMID 25609649]; MAFG (IntAct/BioGRID) [PMID 23661758]; MAFIP (BioGRID) [PMID 21988832]; MAX (BIND) [PMID 12808131]; MIS12 (IntAct/BioGRID) [PMID 24981860, 26186194, 28514442, 33961781]; MYC (BIND/BioGRID) [PMID 12808131, 35013218, 36424410]; NEK9 (IntAct/BioGRID) [PMID 26186194, 28514442, 33961781]; NFE2 (HPRD) [PMID 8107826]; NFE2L1 (IntAct/BioGRID/HPRD) [PMID 8932385, 23661758, 26186194, 28514442, 33961781]; NFE2L2 (IntAct/BioGRID/HPRD) [PMID 12490281, 23661758, 23737527, 26186194, 28514442, 32911434 and 2 more]; NFE2L3 (IntAct/BioGRID) [PMID 23661758, 26186194, 28514442, 33961781]; NFIL3 (IntAct/BioGRID) [PMID 23661758]; NKX2-1 (BioGRID) [PMID 28192407]; NR3C1 (IntAct/BioGRID) [PMID 20211142].
MAFF interacts with NRF1 (BioGRID/HPRD) [PMID 12490281]; OVOL1 (IntAct/BioGRID) [PMID 21988832]; PARP1 (BioGRID) [PMID 24140708]; PPARG (IntAct/BioGRID) [PMID 20211142]; PRKN (BioGRID) [PMID 35256949]; PRRX1 (HPRD) [PMID 11036080]; PSAP (IntAct/BioGRID/HPRD) [PMID 16169070]; RTL6 (IntAct/BioGRID) [PMID 26186194, 28514442, 33961781]; SUPT16H (BioGRID) [PMID 26186194]; TOP3B (BioGRID) [PMID 35748872]; UBE2D2 (BioGRID) [PMID 33961781]; ZRANB1 (BioGRID) [PMID 35944360].
MAFF is in a complex with ATF3 (IntAct) [PMID 14681455, 23661758, 28186491, 32922364]; BACH1 (IntAct) [PMID 14681455, 23661758, 28186491, 33809182, 33897412]; BACH2 (IntAct) [PMID 14681455, 23661758, 27052415, 28186491]; BATF2 (IntAct) [PMID 14681455, 23661758, 28186491]; BATF3 (IntAct) [PMID 14681455, 23661758, 28186491].